Organism: Mus musculus
Source: Gene Ontology annotations
Aspect: biological process
Evidence codes: IBA biological aspect of ancestor; IEA electronic annotation; ISO sequence orthology

Genes annotated directly (2):
- Ptger3 (prostaglandin E receptor 3 (subtype EP3)): involved in, ISO
- Sct (secretin): involved in, IBA; ISO; IEA

GO term: negative regulation of gastrin-induced gastric acid secretion
Any process that stops, prevents or reduces the frequency, rate or extent of gastrin-induced gastric acid secretion.
Identifier: GO:1903640
Synonyms: down regulation of gastrin-induced gastric acid secretion; down-regulation of gastrin-induced gastric acid secretion; downregulation of gastrin-induced gastric acid secretion
Parent terms: is a negative regulation of gastric acid secretion; is a regulation of gastrin-induced gastric acid secretion
Regulates: negatively regulates gastrin-induced gastric acid secretion
